Organism: Escherichia coli K-12
Source: Gene Ontology annotations
Aspect: molecular function
Evidence codes: EXP inferred from experiment; IEA electronic annotation

Genes annotated directly (1):
- speE: enables, EXP PMID:4572733; IEA

GO term: spermine synthase activity
Catalysis of the reaction: S-adenosylmethioninamine + spermidine = 5'-methylthioadenosine + spermine.
Identifier: GO:0016768
Parent terms: is a transferase activity, transferring alkyl or aryl (other than methyl) groups
